Organism: Homo sapiens
Source: RegNetwork

Targets (23):
CBX1, CDH6, CDKN1A, CDKN2A, DNMT1, DNMT3B, DNMT3L, EED, EZH2, HDAC1, IGFBP3, JUP, MYC, PIAS1, POU5F1, SETDB1, SFRP1, SFRP5, SPI1, SUV39H1, UBE2I, ZBTB17, ZBTB18

Regulator: DNMT3A (DNA methyltransferase 3 alpha)
